microRNA set: FANCM
Species: Homo sapiens
Database: miEAA, NPInter mature

microRNAs (8):
- hsa-miR-1228-3p
- hsa-miR-1278
- hsa-miR-135a-3p
- hsa-miR-377-3p
- hsa-miR-466
- hsa-miR-548l
- hsa-miR-548n
- hsa-miR-641
